Gene list: SMARCD2
Species: Homo sapiens
Database: Harmonizome dataset NURSA Protein-Protein Interactions
Description: SWI/SNF related, matrix associated, actin dependent regulator of chromatin, subfamily d, member 2. The protein encoded by this gene is a member of the SWI/SNF family of proteins, whose members display helicase and ATPase activities and which are thought to regulate transcription of certain genes by altering the chromatin structure around those genes. The encoded protein is part of the large ATP-dependent chromatin remodeling complex SNF/SWI and has sequence similarity to the yeast Swp73 protein. Alternatively spliced transcript variants encoding different isoforms have been found for this gene. [provided by RefSeq, Jul 2008] (NCBI Entrez Gene Database, 6603)
Link: http://www.ncbi.nlm.nih.gov/gene/6603
Set type: interacting protein
Association: protein-protein associations by co-occurrence of proteins in complexes recovered using IP-MS
Measurement: protein complex by immuno-precipitation followed by mass spectrometry

Genes (10):
- SMARCD1 (SWI/SNF related BAF chromatin remodeling complex subunit D1)
- DPF2 (double PHD fingers 2)
- SMARCC1 (SWI/SNF related BAF chromatin remodeling complex subunit C1)
- ARID1A (AT-rich interaction domain 1A)
- SMARCA2 (SWI/SNF related BAF chromatin remodeling complex subunit ATPase 2)
- ARID1B (AT-rich interaction domain 1B)
- BCL7C (BAF chromatin remodeling complex subunit BCL7C)
- SMARCD3 (SWI/SNF related BAF chromatin remodeling complex subunit D3)
- SMARCE1 (SWI/SNF related BAF chromatin remodeling complex subunit E1)
- SMARCB1 (SWI/SNF related BAF chromatin remodeling complex subunit B1)
